# ribonuclease A activity

Organism: Macaca mulatta
Source: Gene Ontology annotations
Aspect: molecular function
Evidence codes: IEA electronic annotation

Catalysis of the endonucleolytic cleavage of RNA to 3'-phosphomononucleotides and 3'-phosphooligonucleotides ending in C-P or U-P with 2',3'-cyclic phosphate intermediates.

Genes annotated directly (1):
- RNASE1 (ribonuclease A family member 1, pancreatic): enables, IEA

Identifier: GO:0004522
Synonyms: alkaline ribonuclease activity; ceratitis capitata alkaline ribonuclease activity; ribonucleate 3'-pyrimidino-oligonucleotidohydrolase activity; ribonucleic phosphatase activity
Parent terms: is a RNA endonuclease activity; is a phosphorus-oxygen lyase activity
